Organism: Homo sapiens
Source: Enrichr library Jensen DISEASES
Set type: genes associated with a disease
Resource: http://diseases.jensenlab.org/

Genes (12):
- ANKFY1 (ankyrin repeat and FYVE domain containing 1)
- ATCAY (ATCAY kinesin light chain interacting caytaxin)
- COQ8A (coenzyme Q8A)
- DDHD2 (DDHD domain containing 2)
- FXN (frataxin)
- GBA2 (glucosylceramidase beta 2)
- KIF1C (kinesin family member 1C)
- MARS2 (methionyl-tRNA synthetase 2, mitochondrial)
- MTPAP (mitochondrial poly(A) polymerase)
- RTN2 (reticulon 2)
- VAMP1 (vesicle associated membrane protein 1)
- WASHC5 (WASH complex subunit 5)

Set: Spastic ataxia
